Gene list: regulation of actin filament bundle assembly
Species: Homo sapiens
Database: Harmonizome dataset GO Biological Process Annotations 2023
Description: Any process that modulates the frequency, rate or extent of the assembly of actin filament bundles. (Gene Ontology, GO_0032231)
Link: http://amigo.geneontology.org/amigo/term/GO_0032231
Set type: biological process
Association: gene-biological process associations from curated gene annotations
Measurement: association by literature curation

Genes (27):
ROCK1, SHANK1, ASAP3, LIMK1, ACTG1, PFN1, PFN3, PTGER4, ALMS1, PRKN, SYNPO2, SYNPO2L, WAS, RAC1, CX3CL1, TSC1, PFN2, SHANK3, CDC42, ROCK2, MTSS1, PLEK, SLC9A1, VIL1, FHOD1,
SYNPO, RDX
